Organism: Homo sapiens
Source: Harmonizome dataset Pathway Commons Protein-Protein Interactions
Set type: interacting protein
Association: protein-protein associations from low-throughput or high-throughput protein-protein interaction data
Measurement: association by data aggregation

Genes (433):
AARS1, ABCF1, ACACA, ACLY, ACOT13, ACTBL2, ACTN4, ACTR3, AFDN, AHNAK, AIMP2, AKR1C1, ALDH1B1, ALDH2, ALDH7A1, ALDOA, ALYREF, ANP32B, ANXA1, ANXA2, AP2A1, AP2A2, AP2B1, AP2M1, APOBEC3C,
APP, ARF6, ARHGEF1, ARL2, ARPC3, ARPC4, ATP5F1A, ATP5F1B, ATP5F1C, ATP6V1B2, BAG2, BAG3, BAG6, BMP2K, BROX, BZW2, C1QBP, CACYBP, CAND1, CAP1, CAPZA1, CAPZB, CBR1, CBX3, CCT2,
CCT4, CCT5, CELF2, CEP126, CFL1, CKAP5, CLIC2, CLIC5, CLNS1A, CLTB, CLTC, CNN2, CNOT1, COMT, COPB1, COPB2, COPE, CORO1B, CORO1C, CPNE1, CPSF6, CPSF7, CSNK2A1, CSNK2B, DAB2,
DDX1, DDX18, DDX47, DDX6, DHX15, DHX30, DIAPH1, DIMT1, DLD, DNAJB1, E2F1, ECPAS, EEF1B2, EEF1G, EEF2, EFTUD2, EIF2S3, EIF3A, EIF3B, EIF3F, EIF3K, EIF4A1, EIF4H, EIF5, EIF5B,
ELAVL1, EMG1, ENO1, EPB41, EPN1, EPS15, ERLIN2, ESYT1, ESYT2, ETFA, FARSB, FAU, FDFT1, FEN1, FERMT3, FKBP4, FLNA, FLNB, FLOT1, FLOT2, FN1, FSCN1, FUS, G6PD, GABARAPL2,
GALE, GANAB, GAR1, GART, GDI2, GLRX3, GLUD1, GMPS, GNAI3, GSTK1, GSTT1, GTPBP4, H1-5, H2AC1, H2AZ2, H2BC11, H2BC12L, HADH, HADHA, HDAC1, HMGA1, HMGB1, HMGB2, HNF4A, HNRNPDL,
HNRNPF, HNRNPH2, HNRNPK, HSD17B4, HSP90B1, HSPA1B, HSPA5, HSPG2, IDI1, IGF2BP3, IGF2R, ILF3, ILK, IMPDH2, IPO4, IPO5, IQGAP1, ITGA4, ITGA5, ITGAV, ITGB1, KANK2, KARS1, KAT5, KIDINS220,
KPNA2, KPNB1, KRT1, KRT10, KRT18, KRT2, KRT31, KRT5, LASP1, LCP1, LDHA, LDHB, LGALS1, LRBA, LRRC59, LSM12, LTA4H, MACF1, MAP4, MAPRE1, MAX, MCM2, MCM3, MCM6, MDH2,
MDN1, MPP1, MRPL13, MRPS23, MRPS28, MRPS34, MRPS6, MRTO4, MSN, MYC, MYH10, MYH9, MYL12B, MYL4, MYL6, NAA15, NACA, NAPA, NAPG, NARS1, NAT10, NCBP1, NDUFA2, NDUFA5, NDUFA9,
NDUFS3, NDUFV2, NECAP2, NHP2, NOP58, NPM1, NUCLEOLIN, NUP155, NUP205, NUP210, OLA1, PA2G4, PAFAH1B2, PAICS, PCNA, PDAP1, PDCD10, PDCD5, PDCD6IP, PDHB, PDIA6, PDLIM5, PELP1, PFKL, PFKP,
PGAM5, PGK1, PGM1, PHB1, PHGDH, PI4KA, PICALM, PKM, POLR1C, POLR2C, PPID, PPP1CA, PPP2CA, PPP2R1A, PRDX3, PRDX6, PRKCB, PRMT1, PRMT5, PRPF19, PRPF4, PRPS2, PSMA2, PSMA5, PSMA6,
PSMB1, PSMB2, PSMB3, PSMB5, PSMC6, PSMD11, PSMD13, PSMD2, PSMG1, PSMG2, PTGES3, PUF60, QARS, QKI, RAB10, RAB11B, RAB35, RAB5C, RAB7A, RAC1, RAE1, RALY, RAP1B, RAP2B, RBBP4,
RBM12, RBM48, RCC1, RCC2, RNH1, RPA1, RPA2, RPL10A, RPL12, RPL13A, RPL14, RPL15, RPL21, RPL23A, RPL24, RPL27A, RPL28, RPL29, RPL31, RPL35, RPL36, RPL4, RPL5, RPL6, RPL7,
RPL8, RPLP2, RPN1, RPS10, RPS15, RPS16, RPS23, RPS24, RPS25, RPS26, RPS7, RSU1, RTCB, RTRAF, RUVBL2, SAR1A, SARS1, SCRIB, SEC22B, SEC23B, SEC24C, SEC61B, SEPTIN2, SEPTIN9, SET,
SETDB1, SF1, SF3A3, SF3B1, SFXN1, SHMT2, SIPA1, SLC25A1, SLC3A2, SMAP2, SMCHD1, SNAP23, SND1, SNRNP70, SNRPA, SNRPB, SNRPD3, SNRPE, SNU13, SPTBN1, SRI, SRP14, SRSF1, SRSF3, SRSF9,
SSB, SSBP1, ST13, STIP1, STOM, STON2, STX4, STXBP3, SUB1, SUMO2, SUPT5H, SYNCRIP, TAF1, TARS1, TFAM, TFRC, TGM2, TK1, TKT, TLN1, TPM3, TPR, TRAF6, TRAP1, TTC9C,
TTLL12, TUBB4B, TUBB6, U2AF1, UBA5, UBC, UBE2L3, UBE2M, UBE2N, UFC1, UFM1, USP15, USP39, VAPA, VASP, VCL, VPS26A, VPS28, VPS35, XPO1, XRCC5, XRCC6, YBX1, YES1, YTHDF2,
YWHAB, YWHAE, YWHAG, YWHAH, YWHAQ, YWHAZ, ZW10, ZYX

Gene list: GSTO1
glutathione S-transferase omega 1. The protein encoded by this gene is an omega class glutathione S-transferase (GST) with glutathione-dependent thiol transferase and dehydroascorbate reductase activities. GSTs are involved in the metabolism of xenobiotics and carcinogens. The encoded protein acts as a homodimer and is found in the cytoplasm. Three transcript variants encoding different isoforms have been found for this gene. [provided by RefSeq, Jul 2010] (NCBI Entrez Gene Database, 9446)
Link: http://www.ncbi.nlm.nih.gov/gene/9446
